Organism: Homo sapiens
Source: Harmonizome dataset Reactome Pathways 2024
Set type: pathway
Association: protein-pathway associations from curated pathways
Measurement: association by literature curation

Genes (35):
AAAS NDC1 NUP107 NUP133 NUP153 NUP155 NUP160 NUP188 NUP205 NUP210 NUP214 NUP35 NUP37 NUP42 NUP43 NUP50 NUP54 NUP58 NUP62 NUP85 NUP88 NUP93 NUP98 POM121 POM121C
RAE1 RAN RANBP1 RANBP2 RANGAP1 RCC1 SEC13 SEH1L TPR XPO1

Gene set: Rev-mediated nuclear export of HIV RNA
Link: https://reactome.org/PathwayBrowser/#/R-HSA-165054
